negative regulation of platelet aggregation
Homo sapiens, Harmonizome dataset GO Biological Process Annotations 2025

Any process that decreases the rate, frequency or extent of platelet aggregation. Platelet aggregation is the adhesion of one platelet to one or more other platelets via adhesion molecules. (Gene Ontology, GO_0090331)

Link: http://amigo.geneontology.org/amigo/term/GO:0090331
Set type: biological process
Association: gene-biological process associations from curated gene annotations
Measurement: association by literature curation

Genes (10):
- SERPINE2 (serpin family E member 2)
- TMX1 (thioredoxin related transmembrane protein 1)
- SH2B3 (SH2B adaptor protein 3)
- ADAMTS18 (ADAM metallopeptidase with thrombospondin type 1 motif 18)
- ALOX12 (arachidonate 12-lipoxygenase, 12S type)
- CEACAM1 (CEA cell adhesion molecule 1)
- C1QTNF1 (C1q and TNF related 1)
- CD9 (CD9 molecule)
- PRKG1 (protein kinase cGMP-dependent 1)
- PRKCD (protein kinase C delta)
